Disease: mevalonic aciduria
Species: Homo sapiens
Database: GenCC gene-disease validity submissions
Identifier: MONDO:0012481

Genes (1):
- MVK (mevalonate kinase): strong (autosomal recessive, Labcorp Genetics (formerly Invitae)) PMID:12634869 PMID:15536479; supportive (autosomal recessive, Orphanet); definitive (autosomal recessive, G2P); strong (autosomal recessive, PanelApp Australia) PMID:10401001 PMID:12563048
